resistance to chemicals: increased (fingolimod)
Saccharomyces cerevisiae S288C, Saccharomyces Genome Database phenotype annotations

Parent terms: is a resistance to chemicals: increased

Genes whose perturbation gives this phenotype (10):
- BUL1 (ubiquitin-ubiquitin ligase BUL1): null, classical genetics PMID:12709439; null, classical genetics, FTY720 is a synthetic sphingolipid-like compound that acts as an immunomodulating agent PMID:15190065
- BUL2 (ubiquitin-ubiquitin ligase BUL2): null, classical genetics, FTY720 is a synthetic sphingolipid-like compound that acts as an immunomodulating agent PMID:15190065
- CAJ1 (Caj1p): overexpression, classical genetics PMID:12709439; overexpression, classical genetics, FTY720 is a synthetic sphingolipid-like compound that acts as an immunomodulating agent PMID:15190065
- GNP1 (glutamine permease GNP1): gain of function, classical genetics PMID:12709439; unspecified, classical genetics, FTY720 is a synthetic sphingolipid-like compound that acts as an immunomodulating agent PMID:15190065
- RSP5 (NEDD4 family E3 ubiquitin-protein ligase): repressible, classical genetics PMID:12709439
- TAT1 (amino acid transporter TAT1): overexpression, classical genetics PMID:12709439; overexpression, classical genetics, FTY720 is a synthetic sphingolipid-like compound that acts as an immunomodulating agent PMID:15190065
- TAT2 (aromatic amino acid transmembrane transporter TAT2): overexpression, classical genetics PMID:12709439; overexpression, classical genetics, FTY720 is a synthetic sphingolipid-like compound that acts as an immunomodulating agent PMID:15190065
- UBI4 (ubiquitin): null, classical genetics PMID:12709439; null, classical genetics, FTY720 is a synthetic sphingolipid-like compound that acts as an immunomodulating agent PMID:15190065
- UBP11 (ubiquitin-specific protease UBP11): overexpression, classical genetics PMID:12709439; overexpression, classical genetics, FTY720 is a synthetic sphingolipid-like compound that acts as an immunomodulating agent PMID:15190065
- UBP5 (putative ubiquitin-specific protease UBP5): overexpression, classical genetics PMID:12709439; overexpression, classical genetics, FTY720 is a synthetic sphingolipid-like compound that acts as an immunomodulating agent PMID:15190065
